nuclear pore localization (GO:0051664)
Caenorhabditis elegans, WormEnrichr library GO Biological Process AutoRIF Predicted zscore

Set type: genes predicted for the term from their co-expression with genes already linked to it

Genes (200):
wago-1, unc-71, orc-4, rpn-2, smc-3, mex-1, mcm-6, mex-5, cdk-2, npp-15, T07C4.3, mcd-1, mel-28, F56C9.10, zwl-1, hcf-1, emb-5, pole-1, citk-2, C50B6.3, ect-2, apc-17, cbd-1, sur-2, pqn-20,
ulp-2, meg-2, mcm-4, rnr-1, prp-19, zen-4, mes-4, him-1, xpo-1, hcp-4, spd-2, rpa-1, tbc-2, nmy-2, hrpu-1, hrde-1, npp-6, usip-1, K09E3.7, sumv-1, mtm-3, trcs-2, tbb-1, top-2, mcm-2,
T16G12.6, F33E11.3, F26G1.1, mip-2, pgap-1, npp-10, meg-4, W04A8.6, meg-1, sqv-5, orc-1, dnj-5, pold-1, lin-36, scc-1, nasp-2, gld-4, C08F8.3, F25G6.9, F31F6.2, unc-40, act-2, wdr-5.3, mcm-3, C49F5.6,
npp-5, mcm-10, hcp-1, usp28, dpy-28, npp-9, tba-1, swsn-2.2, hira-1, rga-3, dock-11, gsox-1, zif-1, gld-3, him-17, ama-1, drp-1, mre-11, cup-5, sun-1, pqn-59, dut-1, brf-1, D1044.6, paa-1,
dnsn-1, larp-5, dsh-2, gla-3, dpf-3, npp-21, par-4, glp-1, C50E3.5, rcor-1, usp-4, F23D12.2, wve-1, sep-1, mrp-4, F31F6.3, lin-5, zyg-12, imb-2, ppm-1.D, ergo-1, ced-3, athp-2, F46B6.5, npp-14,
Y57A10A.31, bltp-2, kin-4, mes-1, nemp-1, R09A8.2, C50F2.2, smc-4, spt-16, lex-1, icp-1, hcp-6, cyk-4, glel-1, crml-1, cpb-3, scc-2, athp-1, plk-1, rict-1, npp-3, rif-1.1, let-711, M106.2, ntl-2.2,
attf-3, T19B4.5, ccar-1, uba-2, Y56A3A.16, fzy-1, tba-2, npp-11, K12D12.5, tlk-1, hat-1, srgp-1, ubq-1, patr-1, efl-1, npp-8, isw-1, arid-1, mcm-7, wee-1.3, zyg-9, apr-1, tim-1, Y77E11A.7, cye-1,
Y48G1C.8, nos-3, lem-3, ddx-17, pash-1, nefr-1, imb-3, npp-7, F31F6.1, mlh-1, hda-1, gld-1, sas-1, gon-4, hsr-9, sftb-1, ubr-5, rbm-26, aspm-1, ztf-20, sin-3, ifet-1, snpc-4, prp-8, ani-1
